Organism: Macaca mulatta
Source: Gene Ontology annotations
Aspect: molecular function
Evidence codes: IEA electronic annotation

Genes annotated directly (3):
- IP6K1 (inositol hexakisphosphate kinase 1): enables, IEA
- IP6K3 (inositol hexakisphosphate kinase 3): enables, IEA
- IP6K2 (inositol hexakisphosphate kinase 2): enables, IEA

GO term: inositol-1,3,4,5,6-pentakisphosphate kinase activity
Catalysis of the reaction: ATP + 1D-myo-inositol 1,3,4,5,6-pentakisphosphate = ADP + diphospho-1D-myo-inositol tetrakisphosphate. The isomeric configuration of diphospho-1D-myo-inositol tetrakisphosphate is unknown.
Identifier: GO:0000827
Parent terms: is a phosphotransferase activity, phosphate group as acceptor; is a inositol phosphate kinase activity
